Organism: Mus musculus (genes given as human orthologs)
Source: Harmonizome dataset MPO Gene-Phenotype Associations
Set type: phenotype
Association: gene-phenotype associations from phenotyping studies of knockout mice
Measurement: association by various assays depending on phenotype

Genes (156):
ACAN ACTG1 ADGRV1 ALG10 APOE ATF2 ATOH1 ATP2B2 ATP8B1 BARHL1 BBS1 BBS4 BDNF BMP4 BSN CACNA1D CACNG2 CALCB CASP3 CDH23 CDKN1B CDKN2D CELSR1 CHD7 CHRNA10
CHRNA9 CLDN11 CLDN14 CLDN9 CLIC5 CLRN1 COL11A1 CYS1 DCHS1 DVL3 EDNRB ELMOD1 EMX2 EPS8 EPS8L2 ESPN ESR2 EYA1 FAT4 FBXO2 FGF10 FGF20 FGFR1 FGFR3 FSCN2
FZD4 GABRA5 GABRB2 GABRB3 GATA3 GFI1 GJB6 GPX1 GRID1 GRXCR1 GSDME HES1 HES5 HMX2 HMX3 HOXB2 HR IDUA IGF1R ITGA8 JAG1 JAG2 KCNJ10 KCNMA1 KCNQ1
KCNQ4 KIT LAMA2 LHFPL5 LMX1A LOC102723475 LOXHD1 LRP6 LRTOMT MARVELD2 MCOLN3 MIR96 MITF MKKS MKS1 MPV17 MSRB3 MYO15A MYO3A MYO6 MYO7A NAGLU NDP NFKB1 NGFR
NOG NOTCH1 NR2F1 NTRK2 NTRK3 OTOF PAX8 PCDH15 PDZD7 POLG POU4F3 PSAP PTK7 PTPRQ RDX ROR2 S1PR2 SCARB2 SCRIB SEC24B SIX1 SLC12A2 SLC12A6 SLC12A7 SLC17A8
SLC19A2 SLC1A3 SLC26A4 SLC26A5 SLC4A7 SLITRK6 SOD1 SOX2 SPRY2 SRRM4 STRC SUN1 SYNE4 SYNJ2 TECTA THRA THRB TMC1 TMIE TMPRSS3 TRIOBP TSHR TUB UCN USH1C
USH1G USH2A VANGL1 VANGL2 WDPCP WHRN

Set: abnormal hair cell morphology
any structural anomaly of the sensory epithelial cells of the inner ear (Mammalian Phenotype Ontology, MP_0000045)
Link: http://www.informatics.jax.org/searches/Phat.cgi?id=MP:0000045
